Set: inner dynein arm assembly
Species: Homo sapiens
Database: Harmonizome dataset GO Biological Process Annotations 2023
Description: The aggregation, arrangement and bonding together of a set of components to form an axonemal dynein inner arm, an inner arm structure present on the outer doublet microtubules of ciliary and flagellar axonemes. (Gene Ontology, GO_0036159)
Link: http://amigo.geneontology.org/amigo/term/GO_0036159
Set type: biological process
Association: gene-biological process associations from curated gene annotations
Measurement: association by literature curation

Genes (15):
- DNAI3 (dynein axonemal intermediate chain 3)
- CCDC39 (coiled-coil domain 39 molecular ruler complex subunit)
- DNAH1 (dynein axonemal heavy chain 1)
- DNAH7 (dynein axonemal heavy chain 7)
- DNAAF19 (dynein axonemal assembly factor 19)
- CFAP73 (cilia and flagella associated protein 73)
- CFAP100 (cilia and flagella associated protein 100)
- DNAAF6 (dynein axonemal assembly factor 6)
- DNAAF11 (dynein axonemal assembly factor 11)
- DNAAF4 (dynein axonemal assembly factor 4)
- DNAH2 (dynein axonemal heavy chain 2)
- DNAAF1 (dynein axonemal assembly factor 1)
- CCDC40 (coiled-coil domain 40 molecular ruler complex subunit)
- DNAAF5 (dynein axonemal assembly factor 5)
- ZMYND10 (zinc finger MYND-type containing 10)
